GO0045089 positive regulation of innate immune response
Homo sapiens, miEAA, miRWalk GO mature

microRNAs (17):
hsa-let-7b-5p, hsa-let-7e-5p, hsa-miR-10a-5p, hsa-miR-124-3p, hsa-miR-125a-5p, hsa-miR-132-3p, hsa-miR-145-5p, hsa-miR-149-5p, hsa-miR-18a-3p, hsa-miR-21-5p, hsa-miR-26a-5p, hsa-miR-26b-5p, hsa-miR-320a-3p, hsa-miR-335-5p, hsa-miR-34a-5p, hsa-miR-98-5p, hsa-miR-99a-5p
